# cytosolic ribosome

Organism: Arabidopsis thaliana
Source: Gene Ontology annotations
Aspect: cellular component
Evidence codes: HDA high-throughput direct assay; IBA biological aspect of ancestor; IDA direct assay; ISS sequence or structural similarity

A ribosome located in the cytosol.

Genes annotated directly (202):
- AT4G16720 (Ribosomal protein L23/L15e family protein): located in, HDA PMID:15734919; HDA PMID:15821981
- RP1: located in, HDA PMID:15734919; HDA PMID:15821981
- RPS18C: located in, HDA PMID:15821981
- AT5G40040: located in, HDA PMID:17934214
- AT1G18540: located in, HDA PMID:15821981
- LTA2: located in, HDA PMID:15821981
- RGP1: located in, HDA PMID:15734919
- AT3G55750: located in, HDA PMID:15821981
- ZFP6: located in, HDA PMID:15821981
- AT4G01310: located in, HDA PMID:15821981
- emb2386 (Ribosomal protein L19e family protein): located in, HDA PMID:15734919
- AT1G08360: located in, HDA PMID:15734919; HDA PMID:15821981
- AT3G11250: located in, HDA PMID:15734919; HDA PMID:15821981; HDA PMID:17934214
- RPS15A (ribosomal protein S15A): located in, HDA PMID:15734919; HDA PMID:15821981; ISS PMID:7972526
- AT4G15000: located in, HDA PMID:15734919
- CAT2: located in, HDA PMID:15821981
- AT1G25260: located in, HDA PMID:17934214
- AT3G11510: located in, HDA PMID:15734919; HDA PMID:15821981
- AT1G74060: located in, HDA PMID:15821981
- PAA2: located in, HDA PMID:15734919
- AT2G45710: located in, HDA PMID:15821981
- VSP2: located in, HDA PMID:15821981
- AT1G48830: located in, HDA PMID:15734919; HDA PMID:15821981
- TRFL3: located in, HDA PMID:15734919
- RPL5B: located in, HDA PMID:15821981
- AT3G09630: located in, HDA PMID:15734919; HDA PMID:15821981
- RPL23AA (ribosomal protein L23AA): located in, HDA PMID:15821981
- AT1G15930: located in, HDA PMID:15734919; HDA PMID:15821981
- AT3G60770: located in, HDA PMID:15821981
- AT3G47370: located in, HDA PMID:15734919; HDA PMID:15821981
- AT3G28900: located in, HDA PMID:15734919
- AT4G25090: located in, HDA PMID:15821981
- RPS15AD (ribosomal protein S15A D): located in, HDA PMID:15734919
- AT4G25890: is active in, IBA | located in, HDA PMID:15734919; HDA PMID:17934214
- SAG24: located in, HDA PMID:15734919
- AT4G34670: located in, HDA PMID:15734919; HDA PMID:15821981
- AT4G27090: located in, HDA PMID:15734919; HDA PMID:15821981
- CPN60B (chaperonin 60 beta): located in, HDA PMID:15821981
- AT5G28060: located in, HDA PMID:15734919; HDA PMID:15821981
- AT1G11860: located in, HDA PMID:15821981
- AT1G09690: located in, HDA PMID:15821981
- MCCA: located in, HDA PMID:15821981
- AT3G59540: located in, HDA PMID:15821981
- AT2G34480: located in, HDA PMID:15734919; HDA PMID:15821981
- RBCS3B (Ribulose bisphosphate carboxylase (small chain) family protein): located in, HDA PMID:15821981
- AT3G14410: located in, HDA PMID:15821981
- rbcL: located in, HDA PMID:15821981
- CBL2: located in, HDA PMID:15821981
- AT3G04920: located in, HDA PMID:15734919
- AT3G13580: located in, HDA PMID:15734919; HDA PMID:15821981
- PAD1: located in, HDA PMID:15821981
- RLK902: located in, HDA PMID:15734919
- RBCS2B: located in, HDA PMID:15821981
- AT3G04230: located in, HDA PMID:15734919
- AT3G09680: located in, HDA PMID:15734919
- AT3G09440: located in, HDA PMID:15821981
- AT3G15200: located in, HDA PMID:15821981
- rps15ae (ribosomal protein S15A E): located in, HDA PMID:15734919
- RPS15: located in, HDA PMID:15734919; HDA PMID:15821981
- TOM20-2: located in, HDA PMID:15821981
- EMB3136: located in, HDA PMID:15821981
- RPS10B: colocalizes with, IDA PMID:30186745 | located in, HDA PMID:15734919; HDA PMID:15821981
- AT2G19740: located in, HDA PMID:15734919
- AT5G16130: located in, HDA PMID:15734919; HDA PMID:15821981
- AT5G47930: located in, HDA PMID:15821981
- AT5G23900: located in, HDA PMID:15821981
- PBG1: located in, HDA PMID:15821981
- AT5G45775 (Ribosomal L5P family protein): located in, HDA PMID:15821981
- AT1G67430: located in, HDA PMID:15734919; HDA PMID:15821981
- AT3G22230: located in, HDA PMID:15734919
- GS2: located in, HDA PMID:15821981
- AT3G53740: located in, HDA PMID:15821981
- KCS1: located in, HDA PMID:15821981
- BBC1: located in, HDA PMID:15734919; HDA PMID:15821981
- AT3G24830: located in, HDA PMID:15734919
- AT3G44590: located in, HDA PMID:17934214
- AT3G14600: located in, HDA PMID:15734919; HDA PMID:15821981
- AT2G01250 (Ribosomal protein L30/L7 family protein): located in, HDA PMID:15734919
- TGG2: located in, HDA PMID:15821981
- PAB1: located in, HDA PMID:15821981
- CAT1: located in, HDA PMID:15821981
- FBA1: located in, HDA PMID:15821981
- AT3G09200: located in, HDA PMID:15734919; HDA PMID:15821981; HDA PMID:17934214
- AT4G18100: located in, HDA PMID:15734919
- RGP2: located in, HDA PMID:15734919
- AT2G47610 (Ribosomal protein L7Ae/L30e/S12e/Gadd45 family protein): located in, HDA PMID:15734919
- RPL23AB (ribosomal protein L23AB): located in, HDA PMID:15734919
- AT4G02230 (Ribosomal protein L19e family protein): located in, HDA PMID:15734919
- BGLU44: located in, HDA PMID:15821981
- AT1G77940: located in, HDA PMID:15821981
- AT5G02610: located in, HDA PMID:15734919
- AT1G09220: located in, HDA PMID:15821981
- AT1G01100: located in, HDA PMID:15734919; HDA PMID:17934214
- HSP60: located in, HDA PMID:15734919; HDA PMID:15821981
- GOX1 (Aldolase-type TIM barrel family protein): located in, HDA PMID:15821981
- AT5G22440: located in, HDA PMID:15734919; HDA PMID:15821981
- GLN1.3: located in, HDA PMID:15734919
- AT2G44120: located in, HDA PMID:15734919; HDA PMID:15821981
- AT3G02560: located in, HDA PMID:15821981
- ATL5: located in, HDA PMID:15734919; HDA PMID:15821981
- GSR 1: located in, HDA PMID:15821981
- RPS6: located in, HDA PMID:15734919
- GSR2: located in, HDA PMID:15821981
- AT1G70600: located in, HDA PMID:15734919
- CPN60A: located in, HDA PMID:15821981
- AT2G27710: located in, HDA PMID:15734919; HDA PMID:15821981; HDA PMID:17934214
- MT1C: located in, HDA PMID:15821981
- PAC1: located in, HDA PMID:15821981
- Cpn60beta2: located in, HDA PMID:15821981
- AT3G53870: located in, HDA PMID:15734919; HDA PMID:15821981
- PAE1: located in, HDA PMID:15734919
- AT1G33120: located in, HDA PMID:15821981
- EMB3010: located in, HDA PMID:15734919
- TUF: located in, HDA PMID:15734919
- AT3G62870 (Ribosomal protein L7Ae/L30e/S12e/Gadd45 family protein): located in, HDA PMID:15734919; HDA PMID:15821981
- AT2G39390: located in, HDA PMID:15821981
- AT5G15200: located in, HDA PMID:15734919; HDA PMID:15821981
- AT5G02960: located in, HDA PMID:15734919; HDA PMID:15821981
- PFL: located in, HDA PMID:15821981
- AT1G09590: located in, HDA PMID:15821981
- RPL16B (ribosomal protein L16B): located in, HDA PMID:15821981
- AT4G25740: located in, HDA PMID:15821981
- RPL4: located in, HDA PMID:15821981
- PGY2: located in, HDA PMID:15821981
- AT5G07090: located in, HDA PMID:15821981
- EMB3003: located in, HDA PMID:15821981
- AT5G59850: located in, HDA PMID:15734919; HDA PMID:15821981; ISS PMID:7972526
- PAE2: located in, HDA PMID:15734919; HDA PMID:15821981
- TGG1: located in, HDA PMID:15821981
- ROC4: located in, HDA PMID:15821981
- AT5G52650: located in, HDA PMID:15734919
- AT1G52300: located in, HDA PMID:15821981
- AT5G67510: located in, HDA PMID:15734919
- AT2G37190 (Ribosomal protein L11 family protein): located in, HDA PMID:15821981
- AT3G10090: located in, HDA PMID:15821981
- AT4G00810: located in, HDA PMID:17934214
- AT2G36160: located in, HDA PMID:15734919
- PRPL11: located in, HDA PMID:15821981
- ESM1 (GDSL-like lipase/acylhydrolase superfamily protein): located in, HDA PMID:15821981
- RPS28 (ribosomal protein S28): located in, HDA PMID:15734919
- AT3G04840: located in, HDA PMID:15734919; HDA PMID:15821981
- AT4G39200: located in, HDA PMID:15821981
- AT2G21580: located in, HDA PMID:15734919
- TPP2: located in, HDA PMID:15821981
- RBCS1A: located in, HDA PMID:15821981
- AT2G27720: located in, HDA PMID:15734919; HDA PMID:15821981; HDA PMID:17934214
- HSC70-1: located in, HDA PMID:15821981
- AT5G47700: located in, HDA PMID:17934214
- EMB2296: located in, HDA PMID:15734919; HDA PMID:15821981
- AT5G57290: is active in, IBA | located in, HDA PMID:17934214
- ATPQ: located in, HDA PMID:15734919
- AT5G35530: located in, HDA PMID:15821981
- AT2G31610: located in, HDA PMID:15821981
- AT3G56340: located in, HDA PMID:15821981
- AT5G58420: located in, HDA PMID:15821981
- ATARCA: located in, HDA PMID:15734919; HDA PMID:15821981
- AT3G10610: located in, HDA PMID:15821981
- AT5G20290: located in, HDA PMID:15734919; HDA PMID:15821981
- AT5G03850: located in, HDA PMID:15821981
- RPL27AB: located in, HDA PMID:15821981
- RACK1B_AT: located in, HDA PMID:15734919
- AT5G55070: located in, HDA PMID:15821981
- AT2G43460: located in, HDA PMID:15821981
- AT5G56710: located in, HDA PMID:15734919; HDA PMID:15821981
- AT3G49910: located in, HDA PMID:15734919; HDA PMID:15821981
- AT2G41840: located in, HDA PMID:15734919; HDA PMID:15821981
- AT5G59240: located in, HDA PMID:15821981
- AT3G49460 (60S acidic ribosomal-like protein): located in, HDA PMID:17934214
- AT4G36130: located in, HDA PMID:15734919
- CAT3: located in, HDA PMID:15821981
- AT4G10450: located in, HDA PMID:15734919
- AT5G09510: located in, HDA PMID:15734919
- AT2G19730: located in, HDA PMID:15821981
- AT3G12390: located in, HDA PMID:15821981
- NACA3: located in, HDA PMID:15821981
- SHM1: located in, HDA PMID:15821981
- PGY1: located in, HDA PMID:15734919
- AT3G58700: located in, HDA PMID:15821981
- AT3G28500: located in, HDA PMID:15734919; HDA PMID:17934214
- AT5G24510: located in, HDA PMID:17934214
- AT2G40010: located in, HDA PMID:17934214
- AT3G51190: located in, HDA PMID:15734919
- EMB1080 (Nucleic acid-binding, OB-fold-like protein): located in, HDA PMID:15821981
- AT5G48760: located in, HDA PMID:15821981
- RS27A (ribosomal protein S27): located in, HDA PMID:15734919
- AT3G02080: located in, HDA PMID:15734919; HDA PMID:15821981
- PLDGAMMA2: located in, HDA PMID:15821981
- P40: located in, HDA PMID:15734919; HDA PMID:15821981
- AT2G09990: located in, HDA PMID:15734919; HDA PMID:15821981
- RPS5B: located in, HDA PMID:15734919; HDA PMID:15821981
- RPSAb: located in, HDA PMID:15734919
- CDC48: located in, HDA PMID:15821981
- AT5G27850: located in, HDA PMID:15821981
- AT5G61170 (Ribosomal protein S19e family protein): located in, HDA PMID:15734919; HDA PMID:15821981
- RPS5A (ribosomal protein 5A): located in, HDA PMID:15821981
- AT3G07110: located in, HDA PMID:15821981
- AT1G34030: located in, HDA PMID:15821981
- AT3G05560: located in, HDA PMID:15734919; HDA PMID:15821981
- AT2G32060: located in, HDA PMID:15734919; HDA PMID:15821981
- AT3G53890: located in, HDA PMID:15734919
- SAC52: located in, HDA PMID:15734919; HDA PMID:15821981
- AT5G02870: located in, HDA PMID:15734919; HDA PMID:15821981

Genes annotated directly: is active in, IBA (23):
- RUB1 (uncharacterized protein)
- AT1G23410 (Ribosomal protein S27a / Ubiquitin family protein)
- AT1G53930 (Ubiquitin-like superfamily protein)
- UBQ12 (ubiquitin 12)
- AT3G10950 (Zinc-binding ribosomal protein family protein)
- UBQ3 (polyubiquitin 3)
- UBQ11 (ubiquitin 11)
- PEL1 (Eukaryotic release factor 1 (eRF1) family protein)
- AT1G53980 (Ubiquitin-like superfamily protein)
- AT5G09340 (Ubiquitin family protein)
- UBQ7 (ubiquitin 7)
- UBQ1 (ubiquitin extension protein 1)
- UBQ13 (ubiquitin 13)
- UBQ5 (ubiquitin 5)
- AT1G53950 (ubiquitin-40S ribosomal S27a-like protein)
- AT3G58390 (Eukaryotic release factor 1 (eRF1) family protein)
- UBQ8 (ubiquitin 8)
- UBQ4 (ubiquitin 4)
- UBQ9 (ubiquitin 9)
- AT2G36170 (60S ribosomal protein L40-1)
- AT1G53945 (polyubiquitin-like protein)
- UBQ14 (Ubiquitin family protein)
- UBQ6 (ubiquitin 6)

Further genes annotated to more specific terms (103):
AT1G02830, AT1G04480, AT1G07070, AT1G12960, AT1G15250, AT1G26880, AT1G27400, AT1G29965, AT1G33850, AT1G36240, AT1G41880, AT1G56045, AT1G57660, AT1G57860, AT1G58684, AT1G58983, AT1G59359, AT1G74050, AT1G74270, AT1G80750, AT2G04390, AT2G05220, AT2G16360, AT2G17360, AT2G19750,
AT2G20450, AT2G25210, AT2G27535, AT2G32220, AT2G33370, AT2G37600, AT2G39590, AT2G40205, AT2G40510, AT2G40590, AT2G44860, AT2G47570, AT3G02190, AT3G06680, AT3G06700, AT3G08520, AT3G09500, AT3G11120, AT3G16080, AT3G16780, AT3G23390, AT3G43980, AT3G44010, AT3G45030, AT3G48960,
AT3G49080, AT3G53430, AT3G55170, AT3G56020, AT3G57490, AT3G60245, AT3G61111, AT4G13170, AT4G14320, AT4G16030, AT4G17390, AT4G26230, AT4G29390, AT4G29410, AT4G30800, AT4G31985, AT4G33865, AT4G34555, AT5G02450, AT5G04800, AT5G09490, AT5G09500, AT5G15520, AT5G15750, AT5G18380,
AT5G27330, AT5G27700, AT5G27770, AT5G39850, AT5G43640, AT5G46430, AT5G51610, AT5G56670, AT5G60670, AT5G62300, AT5G63070, emb1473, emb2171, RPL10B, rpl14, RPL15, RPL16A, RPL18, rpl23, RPL24A, RPL34, RPL3B, RPS11-BETA, RPS13A, rps15ab,
rps3, STV1, XW6

Identifier: GO:0022626
Parent terms: is a ribosome; part of cytosol
Child terms with annotated genes: cytosolic large ribosomal subunit (144); cytosolic small ribosomal subunit (100)
